GOBP_B_CELL_DIFFERENTIATION
Homo sapiens, MSigDB 2026.2.Hs, GO biological process

B cell differentiation

Exact source: GO:0030183

Members (114):
BLNK, AICDA, SMC2, PCID2, TAOK3, FCRL3, PIK3R3, LRRC8A, ADAM10, GPS2, ZBTB7A, SFRP1, NFAM1, SPIB, ZFP36L2, PIK3R2, TPD52, ADAM17, CLCF1, PLCG2, CD27, CD79B, ATM, HDAC5, ID2,
RAG1, ST3GAL1, CEBPG, INPP5D, KIT, POU2AF1, IL11RA, INHA, CDH17, SPI1, DDRGK1, RAG2, ZFP36L1, HDAC9, SMC4, DCAF1, CR1, PIK3CD, LYL1, IL21, IL2, NOTCH2, HDAC4, SYK, IL4I1,
IGHM, PIK3R1, TCF3, TLR9, NCKAP1L, FLT3, ZBTB35, ITGA4, BTK, IL6, RABL3, IKZF3, CD79A, DOCK10, SLC25A5, PTPRC, PAX5, XBP1, SLAMF8, IRF8, IL6ST, PTPN2, PTPRJ, HHEX, INHBA,
EZH2, LAPTM5, FLT3LG, GPR183, CR2, NCAPH, DOCK11, PTK2B, MMP14, IL4, FNIP1, IRF2BP2, YY1, CFB, DLL1, DNAJB9, ADGRG3, AQP8, JMJD1C, NFKBIZ, TOP2B, ITGB1, MSH2, IL40, MFNG,
LFNG, TNFSF13B, KLF6, NHEJ1, VCAM1, JAK3, PHF14, IL11, MS4A1, SYVN1, TRAF3IP2, FCGR2B, IL10, SLC39A7
